Gene list: ALK
Species: Homo sapiens
Database: Harmonizome dataset PhosphoSitePlus Substrates of Kinases
Description: anaplastic lymphoma receptor tyrosine kinase. This gene encodes a receptor tyrosine kinase, which belongs to the insulin receptor superfamily. This protein comprises an extracellular domain, an hydrophobic stretch corresponding to a single pass transmembrane region, and an intracellular kinase domain. It plays an important role in the development of the brain and exerts its effects on specific neurons in the nervous system. This gene has been found to be rearranged, mutated, or amplified in a series of tumours including anaplastic large cell lymphomas, neuroblastoma, and non-small cell lung cancer. The chromosomal rearrangements are the most common genetic alterations in this gene, which result in creation of multiple fusion genes in tumourigenesis, including ALK (chromosome 2)/EML4 (chromosome 2), ALK/RANBP2 (chromosome 2), ALK/ATIC (chromosome 2), ALK/TFG (chromosome 3), ALK/NPM1 (chromosome 5), ALK/SQSTM1 (chromosome 5), ALK/KIF5B (chromosome 10), ALK/CLTC (chromosome 17), ALK/TPM4 (chromosome 19), and ALK/MSN (chromosome X).[provided by RefSeq, Jan 2011] (NCBI Entrez Gene Database, 238)
Link: http://www.ncbi.nlm.nih.gov/gene/238
Set type: kinase
Association: substrate-kinase associations from low-throughput or high-throughput phosphoproteomics data
Measurement: association by data aggregation

Genes (8):
ALK, ATIC, VASP, GRB2, SFPQ, PTPN11, STAT3, SRCIN1
